retina (part 4 of 5)
Danio rerio, Alliance of Genome Resources curated wild-type expression

Multi-tissue structure that contains the retinal neural layer and the retinal pigmented epithelium, and develops from the optic cup.

Identifier: ZFA:0000152
Synonyms: retinas
Parent terms: is a anatomical entity; is a multi-tissue structure; part of posterior segment eye
Child terms with annotated genes: retinal neural layer (1058); retinal pigmented epithelium (107); ciliary marginal zone (185)
Aspect: zebrafish anatomy
Further genes annotated only to more specific terms: 521

Genes expressed here, continued:
- opn1mw1 (opsin 1 (cone pigments), medium-wave-sensitive, 1): (Larval:Protruding-mouth, RT-PCR) PMID:41828649; (Adult, RT-PCR) PMID:41828649; 14 more
- opn1mw2: (Adult, RNA in situ) PMID:15781894; (Larval:Protruding-mouth, RNA in situ) PMID:35269606; 6 more
- opn1mw3: (Adult, RT-PCR) PMID:41828649; (Adult, RT-PCR) PMID:36682603; 2 more
- opn1mw4: (Juvenile:Days 45-89, RT-PCR) PMID:36682603; (Adult, RT-PCR) PMID:41828649; 2 more
- opn1sw1: (Adult, immunohistochemistry) PMID:32258030; (Larval:Day 5, RNA in situ); 26 more
- opn1sw2: (Larval:Protruding-mouth, RNA in situ) PMID:19210961; (Larval:Protruding-mouth, RNA in situ) PMID:25999792; 17 more
- opn4.1: (Adult, RNA in situ) PMID:12487121
- opn5: (Adult, RNA in situ) PMID:27167972
- opn9: (Adult, RNA in situ) PMID:27167972
- optn: (Adult, RT-PCR) PMID:25329564
- osbpl7: (Pharyngula:High-pec, RNA in situ); (Hatching:Long-pec, RNA in situ); 1 more
- otofa: (Larval:Day 5, RNA in situ) PMID:25582200
- otulina (OTU deubiquitinase with linear linkage specificity a): (Pharyngula:Prim-25, RNA in situ); (Pharyngula:Prim-15, RNA in situ)
- otx1: (Pharyngula:High-pec, RNA in situ); (Pharyngula:Prim-15, RNA in situ); 2 more
- otx2b: (Pharyngula:Prim-25, RNA in situ) PMID:25999792; (Larval:Protruding-mouth, RNA in situ) PMID:27546533; 6 more
- otx5: (Pharyngula:Prim-15, RNA in situ); (Pharyngula:High-pec, RNA in situ); 11 more
- oxa1l: (Pharyngula:High-pec, RNA in situ); (Hatching:Long-pec, RNA in situ)
- oxr1a: (Larval:Protruding-mouth, RNA in situ) PMID:32987694
- p2ry12: (Larval:Days 21-29, RT-PCR) PMID:36120571
- p4ha3: (Pharyngula:High-pec, RNA in situ); (Hatching:Long-pec, RNA in situ)
- p4htmb: (Larval:Protruding-mouth, RT-PCR) PMID:20952382
- pa2g4a: (Hatching:Long-pec, RNA in situ); (Pharyngula:Prim-25, RNA in situ); 2 more
- pabpc1a: (Adult, cDNA clone) PMID:16379021
- pacsin1a: (Hatching:Long-pec, RNA in situ); (Pharyngula:High-pec, RNA in situ)
- pacsin1b: (Hatching:Long-pec, RNA in situ) PMID:23203810
- pacsin3: (Hatching:Long-pec, RNA in situ); (Pharyngula:High-pec, RNA in situ)
- pah: (Pharyngula:Prim-15, RNA in situ); (Pharyngula:High-pec, RNA in situ); 2 more
- paics: (Pharyngula:High-pec, RNA in situ); (Pharyngula:Prim-25, RNA in situ); 2 more
- pak1: (Pharyngula:Prim-15, RNA in situ); (Pharyngula:Prim-25, RNA in situ)
- pals1a: (Hatching:Long-pec, immunohistochemistry) PMID:19834027
- pals2b: (Hatching:Long-pec, RNA in situ); (Pharyngula:High-pec, RNA in situ)
- pank1a: (Hatching:Long-pec, RNA in situ); (Pharyngula:High-pec, RNA in situ)
- pank1b: (Hatching:Long-pec, RNA in situ); (Pharyngula:High-pec, RNA in situ)
- panx1a: (Larval:Day 6, immunohistochemistry) PMID:35585187; (Adult, western) PMID:19409451; 3 more
- panx1b: (Adult, RT-PCR) PMID:24194896; (Larval:Day 6, immunohistochemistry) PMID:35585187
- pard3ab: (Pharyngula:Prim-15, immunohistochemistry) PMID:15081374
- parp2: (Hatching:Long-pec, RNA in situ); (Pharyngula:High-pec, RNA in situ); 2 more
- pax10: (Larval:Day 4, RNA in situ) PMID:23359656; (Hatching:Long-pec, RNA in situ) PMID:23359656; 2 more
- pax2a: (Pharyngula:Prim-15, RNA in situ) PMID:30733552; (Hatching:Long-pec, RNA in situ) PMID:30733552; 1 more
- pax6a: (Adult, RNA in situ) PMID:18000816; (Hatching:Long-pec, RNA in situ) PMID:26470995; 18 more
- pax6b: (Larval:Protruding-mouth, RNA in situ) PMID:25692557; (Pharyngula:High-pec, RNA in situ); 9 more
- pbdc1: (Pharyngula:Prim-15, RNA in situ); (Pharyngula:Prim-25, RNA in situ)
- pbx1a: (Pharyngula:Prim-25, RNA in situ) PMID:21756345; (Hatching:Long-pec, RNA in situ); 3 more
- pcare1: (Adult, RT-PCR) PMID:20398886
- pcbp2: (Larval:Day 5, RNA in situ) PMID:32007595; (Larval:Day 4, RNA in situ) PMID:32007595
- pcbp3: (Pharyngula:Prim-15, RNA in situ); (Pharyngula:Prim-25, RNA in situ); 3 more
- pcbp4: (Larval:Day 4, RNA in situ) PMID:32007595; (Larval:Day 5, RNA in situ) PMID:32007595
- pccb: (Pharyngula:Prim-25, RNA in situ); (Pharyngula:Prim-15, RNA in situ)
- pcdh10a: (Larval:Protruding-mouth, RNA in situ); (Pharyngula:High-pec, RNA in situ); 4 more
- pcdh17 (protocadherin 17): (Pharyngula:Prim-15, RNA in situ) PMID:19616130; (Hatching:Long-pec, RNA in situ) PMID:19616130
- pcdh18b: (Pharyngula:High-pec, RNA in situ) PMID:18415941
- pcdh19: (Pharyngula:Prim-25, RNA in situ) PMID:19757381; (Hatching:Long-pec, RNA in situ) PMID:19615992
- pcdh7b: (Pharyngula:High-pec, RNA in situ); (Hatching:Long-pec, RNA in situ)
- pcdh8.1: (Pharyngula:Prim-25, RNA in situ); (Pharyngula:Prim-15, RNA in situ); 2 more
- pck1: (Hatching:Long-pec, RNA in situ); (Pharyngula:Prim-15, RNA in situ); 2 more
- pcna: (Larval:Protruding-mouth, RNA in situ) PMID:19946145; (Larval:Protruding-mouth, RNA in situ) PMID:25059688; 12 more
- pcnt: (Hatching:Long-pec, RNA in situ); (Pharyngula:High-pec, RNA in situ)
- pdca (phosducin a): (Adult, cDNA clone) PMID:16379021
- pdcd11: (Pharyngula:Prim-25, RNA in situ); (Pharyngula:Prim-15, RNA in situ); 2 more
- pdcd4a: (Pharyngula:Prim-25, RNA in situ); (Pharyngula:Prim-15, RNA in situ)
- pdcd4b: (Pharyngula:High-pec, RNA in situ); (Hatching:Long-pec, RNA in situ)
- pde6a: (Adult, cDNA clone) PMID:16379021
- pde6c: (Larval:Day 4, RNA in situ) PMID:18824093; (Adult, cDNA clone) PMID:16379021
- pde6d (phosphodiesterase 6D, cGMP-specific, rod, delta): (Pharyngula:High-pec, RNA in situ); (Hatching:Long-pec, RNA in situ)
- pde6gb: (Adult, cDNA clone) PMID:16379021; (Hatching:Long-pec, RNA in situ); 4 more
- pde6ha: (Adult, cDNA clone) PMID:16379021
- pde6hb: (Larval:Day 5, RNA in situ); (Hatching:Long-pec, RNA in situ); 1 more
- pdia3: (Pharyngula:High-pec, RNA in situ); (Hatching:Long-pec, RNA in situ)
- pdlim7: (Hatching:Long-pec, RNA in situ) PMID:17937393
- pdss1: (Pharyngula:Prim-25, RNA in situ); (Pharyngula:High-pec, RNA in situ); 2 more
- pdzd7a: (Larval:Day 5, RNA in situ) PMID:20440071
- pdzd7b: (Larval:Day 5, RNA in situ) PMID:20440071
- pdzrn3b: (Hatching:Long-pec, RNA in situ) PMID:25001599; (Pharyngula:Prim-15, RNA in situ) PMID:22609016
- pebp1: (Larval:Day 4, immunohistochemistry) PMID:21685394
- penka: (Larval:Day 5, RNA in situ)
- per1b: (Adult, RT-PCR) PMID:29593513
- per2: (Larval:Protruding-mouth, RNA in situ) PMID:12799078; (Adult, RT-PCR) PMID:29593513; 4 more
- per3: (Larval:Protruding-mouth, RNA in situ) PMID:10894777; (Adult, RT-PCR) PMID:29593513; 5 more
- pes1: (Pharyngula:High-pec, RNA in situ); (Hatching:Long-pec, RNA in situ)
- pfkma: (Larval:Day 5, RT-PCR) PMID:39765914
- pfn1: (Larval:Day 4, RNA in situ) PMID:30165106; (Hatching:Long-pec, RNA in situ) PMID:30165106; 1 more
- pgd: (Larval:Day 5, RT-PCR) PMID:39765914; (Larval:Day 5, RNA in situ)
- phb1 (prohibitin 1): (Pharyngula:Prim-25, RNA in situ); (Pharyngula:Prim-15, RNA in situ); 2 more
- phb2b: (Pharyngula:Prim-25, RNA in situ); (Pharyngula:Prim-15, RNA in situ)
- phc2a: (Pharyngula:Prim-15, RNA in situ); (Pharyngula:High-pec, RNA in situ); 3 more
- phf21ab: (Hatching:Long-pec, RNA in situ) PMID:22770980
- pik3c2a: (Hatching:Long-pec, RNA in situ); (Pharyngula:Prim-25, RNA in situ); 2 more
- pik3ip1: (Pharyngula:Prim-15, RNA in situ); (Hatching:Long-pec, RNA in situ); 3 more
- pinx1: (Pharyngula:High-pec, RNA in situ); (Pharyngula:Prim-15, RNA in situ); 2 more
- pitpnaa: (Larval:Day 5, RNA in situ)
- plaa: (Hatching:Long-pec, RNA in situ); (Pharyngula:High-pec, RNA in situ)
- plekhg4: (Pharyngula:High-pec, RNA in situ); (Hatching:Long-pec, RNA in situ)
- plk1: (Pharyngula:Prim-15, RNA in situ); (Hatching:Long-pec, RNA in situ); 2 more
- plpp7a: (Hatching:Long-pec, RNA in situ); (Pharyngula:Prim-15, RNA in situ); 2 more
- plppr1: (Hatching:Long-pec, RNA in situ); (Pharyngula:High-pec, RNA in situ)
- plppr2a: (Hatching:Long-pec, RNA in situ); (Pharyngula:High-pec, RNA in situ)
- plxna2 (plexin A2): (Pharyngula:Prim-25, RNA in situ) PMID:29107805
- plxna3 (plexin A3): (Hatching:Pec-fin, RNA in situ) PMID:29107805; (Larval:Protruding-mouth, RNA in situ) PMID:29107805
- pmela: (Pharyngula:Prim-15, RNA in situ); (Pharyngula:High-pec, RNA in situ); 2 more
- pmelb: (Pharyngula:Prim-25, RNA in situ); (Pharyngula:Prim-15, RNA in situ); 2 more
- pmm2: (Hatching:Long-pec, RNA in situ); (Pharyngula:High-pec, RNA in situ)
- pmpca: (Pharyngula:Prim-15, RNA in situ); (Pharyngula:Prim-25, RNA in situ); 2 more
- pno1: (Pharyngula:Prim-25, RNA in situ); (Pharyngula:Prim-15, RNA in situ)
- pnp4a: (Pharyngula:Prim-25, RNA in situ); (Pharyngula:High-pec, RNA in situ); 2 more
- pola1: (Hatching:Long-pec, RNA in situ); (Pharyngula:High-pec, RNA in situ); 2 more
- pold1: (Pharyngula:Prim-15, RNA in situ) PMID:16096653; (Hatching:Long-pec, RNA in situ) PMID:16096653
- pole2: (Hatching:Long-pec, RNA in situ); (Pharyngula:High-pec, RNA in situ)
- pole3: (Hatching:Long-pec, RNA in situ); (Pharyngula:High-pec, RNA in situ)
- polg2: (Adult, RT-PCR) PMID:30846767
- polr1a: (Hatching:Long-pec, RNA in situ); (Pharyngula:Prim-15, RNA in situ); 2 more
- polr1b (RNA polymerase I subunit B): (Pharyngula:High-pec, RNA in situ); (Hatching:Long-pec, RNA in situ)
- polr3b: (Larval:Protruding-mouth, RNA in situ) PMID:18044988
- polr3gla: (Pharyngula:Prim-25, RNA in situ); (Pharyngula:Prim-15, RNA in situ); 2 more
- pomgnt1: (Pharyngula:Prim-15, RNA in situ) PMID:18632251
- pou4f1: (Pharyngula:High-pec, RNA in situ) PMID:17507550; (Pharyngula:Prim-25, RNA in situ) PMID:17507550; 1 more
- pou5f3: (Adult, RNA in situ) PMID:31594822; (Adult, RT-PCR) PMID:31594822; 1 more
- ppa1a: (Larval:Day 5, RNA in situ); (Pharyngula:High-pec, RNA in situ); 1 more
- ppan: (Pharyngula:Prim-25, RNA in situ); (Hatching:Long-pec, RNA in situ); 2 more
- ppargc1b: (Pharyngula:Prim-15, RNA in situ); (Pharyngula:Prim-25, RNA in situ); 2 more
- ppat: (Pharyngula:Prim-15, RNA in situ); (Hatching:Long-pec, RNA in situ); 2 more
- ppdpfb: (Pharyngula:High-pec, RNA in situ); (Larval:Day 5, RNA in situ); 1 more
- ppm1g: (Pharyngula:Prim-15, RNA in situ); (Pharyngula:High-pec, RNA in situ); 2 more
- ppp1r12a: (Adult, western) PMID:35060996; (Adult, RT-PCR) PMID:35060996; 2 more
- ppp3cb (protein phosphatase 3, catalytic subunit, beta isozyme): (Larval:Day 5, RNA in situ); (Larval:Protruding-mouth, RNA in situ) PMID:20652955; 1 more
- ppp3cca: (Hatching:Long-pec, RNA in situ); (Pharyngula:High-pec, RNA in situ)
- ppp3ccb (protein phosphatase 3, catalytic subunit, gamma isozyme, b): (Hatching:Long-pec, RNA in situ) PMID:20652955; (Larval:Protruding-mouth, RNA in situ) PMID:20652955
- pprc1: (Hatching:Long-pec, RNA in situ); (Pharyngula:Prim-15, RNA in situ); 2 more
- prdm13: (Hatching:Long-pec, RNA in situ) PMID:18231586
- prdm1a: (Pharyngula:Prim-15, RNA in situ); (Hatching:Long-pec, RNA in situ) PMID:18231586; 3 more
- prdm1b: (Hatching:Long-pec, RNA in situ) PMID:18231586
- prdm4: (Hatching:Long-pec, RNA in situ) PMID:18231586
- prdm8b: (Hatching:Long-pec, RNA in situ) PMID:18231586
- prdx2: (Hatching:Long-pec, RNA in situ); (Pharyngula:High-pec, RNA in situ); 2 more
- prdx3: (Pharyngula:High-pec, RNA in situ); (Hatching:Long-pec, RNA in situ)
- prdx5 (peroxiredoxin 5): (Pharyngula:Prim-15, RNA in situ); (Hatching:Long-pec, RNA in situ); 2 more
- prelid3b: (Pharyngula:Prim-15, RNA in situ); (Pharyngula:Prim-25, RNA in situ); 2 more
- prickle1b: (Hatching:Long-pec, RNA in situ); (Pharyngula:High-pec, RNA in situ)
- prickle2b: (Pharyngula:High-pec, RNA in situ); (Hatching:Long-pec, RNA in situ)
- prim1: (Pharyngula:Prim-15, RNA in situ); (Pharyngula:High-pec, RNA in situ); 3 more
- prkacaa: (Hatching:Long-pec, RNA in situ) PMID:30468770
- prkacbb: (Larval:Protruding-mouth, RNA in situ) PMID:30468770
- prkcaa: (Adult, RT-PCR) PMID:33036185
- prkci (protein kinase C, iota): (Hatching:Pec-fin, RNA in situ) PMID:17223574; (Pharyngula:Prim-25, immunohistochemistry) PMID:18364699
- prkcz (protein kinase C, zeta): (Pharyngula:Prim-15, RNA in situ) PMID:17223574
- prnprs3: (Hatching:Long-pec, RNA in situ) PMID:15654888
- prom1a: (Adult, western) PMID:21407811
- prom1b: (Hatching:Long-pec, RNA in situ); (Adult, western) PMID:21407811; 2 more
- prox1a: (Hatching:Long-pec, RNA in situ) PMID:18331627; (Hatching:Long-pec, RNA in situ); 4 more
- prpf31: (Adult, western) PMID:21801444; (Hatching:Pec-fin, RNA in situ) PMID:33476374; 2 more
- prph2a: (Larval:Days 7-13, RT-PCR) PMID:31362982; (Juvenile:Days 45-89, RT-PCR) PMID:31362982
- prph2b: (Larval:Days 7-13, RT-PCR) PMID:31362982; (Juvenile:Days 45-89, RT-PCR) PMID:31362982
- prps1a: (Larval:Day 5, RT-PCR) PMID:39765914; (Pharyngula:Prim-15, RNA in situ); 5 more
- prps1b: (Larval:Day 5, RT-PCR) PMID:39765914; (Larval:Day 5, RNA in situ) PMID:27425195; 1 more
- prr18: (Hatching:Long-pec, RNA in situ); (Pharyngula:High-pec, RNA in situ)
- prune2: (Hatching:Long-pec, RNA in situ) PMID:28300657
- psat1: (Pharyngula:Prim-25, RNA in situ); (Hatching:Long-pec, RNA in situ); 2 more
- ptch1: (Adult, RT-PCR) PMID:38310983; (Adult, RT-PCR) PMID:18502998; 1 more
- ptf1a: (Hatching:Long-pec, RNA in situ) PMID:23405257; (Hatching:Long-pec, RNA in situ) PMID:19732413; 10 more
- ptgr1.1: (Pharyngula:High-pec, RNA in situ); (Hatching:Long-pec, RNA in situ)
- ptgr2: (Hatching:Long-pec, RNA in situ); (Pharyngula:High-pec, RNA in situ); 2 more
- pth2ra: (Hatching:Long-pec, RNA in situ) PMID:21880859; (Pharyngula:Prim-25, RNA in situ) PMID:21880859; 1 more
- pthlha: (Larval:Protruding-mouth, RNA in situ) PMID:22761277
- pthlhb: (Larval:Protruding-mouth, RNA in situ) PMID:22761277
- ptmaa: (Larval:Day 4, RNA in situ) PMID:20012190; (Larval:Day 5, RNA in situ) PMID:20012190; 2 more
- ptp4a3a: (Larval:Protruding-mouth, RNA in situ) PMID:23641863
- ptpn12 (protein tyrosine phosphatase non-receptor type 12): (Adult, RT-PCR) PMID:26250342; (Pharyngula:High-pec, RNA in situ); 1 more
- ptprk: (Pharyngula:High-pec, RNA in situ); (Hatching:Long-pec, RNA in situ)
- ptprma: (Pharyngula:Prim-15, RNA in situ); (Pharyngula:High-pec, RNA in situ); 2 more
- ptprn2l: (Hatching:Long-pec, RNA in situ); (Pharyngula:High-pec, RNA in situ)
- ptpro: (Larval:Day 4, RNA in situ) PMID:23361036; (Hatching:Long-pec, RNA in situ) PMID:23361036; 1 more
- pttg1ipb: (Pharyngula:Prim-15, RNA in situ); (Pharyngula:High-pec, RNA in situ); 2 more
- pum3: (Pharyngula:Prim-25, RNA in situ); (Pharyngula:Prim-15, RNA in situ)
- pwp2h: (Pharyngula:Prim-15, RNA in situ); (Pharyngula:High-pec, RNA in situ); 3 more
- qars1: (Larval:Protruding-mouth, RNA in situ) PMID:34872004; (Hatching:Long-pec, RNA in situ) PMID:34872004; 1 more
- qdprb.1: (Larval:Protruding-mouth, RNA in situ) PMID:30995231
- rab11ba: (Larval:Protruding-mouth, RNA in situ) PMID:31884948; (Larval:Day 4, RNA in situ) PMID:31884948
- rab11bb: (Larval:Protruding-mouth, RNA in situ) PMID:31884948; (Hatching:Long-pec, RNA in situ) PMID:31884948; 1 more
- rab11fip4a: (Pharyngula:Prim-25, RNA in situ) PMID:16457799
- rab14 (RAB14, member RAS oncogene family): (Pharyngula:High-pec, RNA in situ); (Hatching:Long-pec, RNA in situ)
- rab18a: (Larval:Protruding-mouth, RNA in situ) PMID:21473985
- rab18b: (Larval:Protruding-mouth, RNA in situ) PMID:21473985
- rab28 (RAB28, member RAS oncogene family): (Hatching:Long-pec, RNA in situ); (Pharyngula:High-pec, RNA in situ)
- rab40c (RAB40c, member RAS oncogene family): (Pharyngula:High-pec, RNA in situ); (Hatching:Long-pec, RNA in situ)
- rab4a (RAB4a, member RAS oncogene family): (Larval:Protruding-mouth, immunohistochemistry) PMID:16638803
- rac1a: (Hatching:Long-pec, RNA in situ) PMID:17949705
- rac3a: (Pharyngula:High-pec, RNA in situ); (Hatching:Long-pec, RNA in situ)
- rad21a: (Juvenile:Days 45-89, RNA in situ) PMID:19723591
- ranbp9 (RAN binding protein 9): (Hatching:Long-pec, RNA in situ) PMID:28359144; (Larval:Protruding-mouth, RNA in situ) PMID:28359144
- raraa (retinoic acid receptor, alpha a): (Pharyngula:High-pec, RNA in situ); (Hatching:Long-pec, RNA in situ); 2 more
- rarab: (Pharyngula:High-pec, RNA in situ); (Pharyngula:Prim-15, RNA in situ); 3 more
- rars1: (Pharyngula:High-pec, RNA in situ); (Hatching:Long-pec, RNA in situ) PMID:34872004; 3 more
- rasgef1bb: (Pharyngula:High-pec, RNA in situ); (Hatching:Long-pec, RNA in situ)
- rassf1: (Pharyngula:Prim-25, RNA in situ); (Pharyngula:Prim-15, RNA in situ)
- rax: (Hatching:Long-pec, RNA in situ) PMID:27546533; (Larval:Protruding-mouth, RNA in situ) PMID:18816851
- rb1: (Pharyngula:Prim-15, RNA in situ) PMID:23209449
- rbp2a: (Hatching:Long-pec, RNA in situ) PMID:30733552; (Pharyngula:Prim-15, RNA in situ); 1 more
- rbp3: (Larval:Protruding-mouth, RNA in situ) PMID:19946145; (Larval:Protruding-mouth, RNA in situ) PMID:20850014; 3 more
- rbp4l: (Larval:Day 5, RNA in situ); (Hatching:Long-pec, RNA in situ); 3 more
- rbp5: (Pharyngula:Prim-25, RNA in situ); (Pharyngula:High-pec, RNA in situ); 2 more
- rbpms2a: (Pharyngula:Prim-15, RNA in situ) PMID:23785151; (Hatching:Long-pec, RNA in situ) PMID:29975683
- rbpms2b: (Pharyngula:High-pec, RNA in situ); (Pharyngula:Prim-15, RNA in situ) PMID:23785151; 5 more
- rcan3: (Pharyngula:High-pec, RNA in situ); (Hatching:Long-pec, RNA in situ); 1 more
- rcc1: (Hatching:Long-pec, RNA in situ); (Pharyngula:Prim-15, RNA in situ); 2 more
- rcl1: (Pharyngula:Prim-15, RNA in situ); (Hatching:Long-pec, RNA in situ); 2 more
- rcvrn2: (Adult, cDNA clone) PMID:16379021; (Hatching:Long-pec, RNA in situ); 7 more
- rcvrn3: (Adult, western) PMID:33385424
- rcvrna: (Adult, western) PMID:33385424
- rcvrnb: (Adult, western) PMID:33385424
- rdh10a: (Pharyngula:Prim-15, RNA in situ); (Pharyngula:High-pec, RNA in situ); 3 more
- rdh5: (Hatching:Long-pec, RNA in situ); (Pharyngula:High-pec, RNA in situ); 2 more
- rdh8a (retinol dehydrogenase 8a): (Hatching:Long-pec, RNA in situ); (Pharyngula:High-pec, RNA in situ)
- rdh8b: (Hatching:Long-pec, RNA in situ); (Pharyngula:High-pec, RNA in situ)
- recql5: (Pharyngula:Prim-5, RNA in situ) PMID:17483412; (Larval:Protruding-mouth, RNA in situ) PMID:17483412; 7 more
- reep5: (Pharyngula:Prim-15, RNA in situ); (Pharyngula:High-pec, RNA in situ); 2 more
- rem1: (Hatching:Long-pec, RNA in situ); (Pharyngula:High-pec, RNA in situ)
- rerea: (Larval:Protruding-mouth, RNA in situ) PMID:17576618
- rfc2: (Pharyngula:High-pec, RNA in situ); (Hatching:Long-pec, RNA in situ)
- rfc3: (Pharyngula:Prim-15, RNA in situ); (Hatching:Long-pec, RNA in situ); 2 more
- rfc4: (Pharyngula:Prim-15, RNA in situ); (Pharyngula:High-pec, RNA in situ); 2 more
- rgcc: (Pharyngula:Prim-25, RNA in situ); (Pharyngula:Prim-15, RNA in situ)
- rgra: (Pharyngula:Prim-25, RNA in situ); (Pharyngula:Prim-15, RNA in situ); 3 more
- rgrb: (Pharyngula:High-pec, RNA in situ); (Larval:Day 5, RNA in situ); 3 more
- rgs12b: (Pharyngula:Prim-25, RNA in situ); (Pharyngula:Prim-15, RNA in situ); 2 more
- rgs8: (Larval:Day 5, RNA in situ)
- rhbdl3: (Pharyngula:High-pec, RNA in situ); (Hatching:Long-pec, RNA in situ)
- rhbg: (Larval:Day 5, RNA in situ)
- rho: (Larval:Days 21-29, RNA in situ) PMID:27811293; (Pharyngula:Prim-25, RNA in situ) PMID:21756345; 37 more
- rhoaa: (Larval:Day 5, western) PMID:35060996; (Adult, RT-PCR) PMID:35060996; 2 more
- rhoab: (Larval:Protruding-mouth, RNA in situ) PMID:16019189; (Larval:Day 4, RNA in situ) PMID:16019189
- rhol: (Larval:Days 14-20, RNA in situ) PMID:29422031; (Adult, RT-PCR) PMID:29422031; 6 more
- rhoub: (Pharyngula:Prim-15, RNA in situ); (Pharyngula:Prim-25, RNA in situ)
- rhov: (Pharyngula:High-pec, RNA in situ); (Hatching:Long-pec, RNA in situ); 2 more
- rims2a: (Larval:Day 5, RNA in situ); (Pharyngula:High-pec, RNA in situ); 1 more
- riox2: (Pharyngula:Prim-25, RNA in situ); (Pharyngula:Prim-15, RNA in situ)
- rlbp1a: (Adult, RT-PCR) PMID:36826429; (Pharyngula:High-pec, RNA in situ); 6 more
- rlbp1b: (Adult, RT-PCR) PMID:36826429; (Larval:Day 5, RNA in situ); 4 more
- rnaseh2b: (Pharyngula:High-pec, RNA in situ); (Pharyngula:Prim-25, RNA in situ); 2 more
- rnd3a (Rho family GTPase 3a): (Pharyngula:High-pec, RNA in situ); (Hatching:Long-pec, RNA in situ)
- rnf152: (Hatching:Long-pec, RNA in situ) PMID:29276941
- rnf41: (Hatching:Long-pec, RNA in situ) PMID:21596016
- robo3: (Hatching:Long-pec, RNA in situ); (Pharyngula:High-pec, RNA in situ)
- rock1: (Adult, western) PMID:35060996; (Larval:Day 5, RT-PCR) PMID:35060996; 2 more
- rogdi: (Larval:Day 5, RNA in situ)
- rom1a: (Adult, cDNA clone) PMID:16379021
- rom1b (retinal outer segment membrane protein 1b): (Larval:Protruding-mouth, RNA in situ); (Pharyngula:High-pec, RNA in situ); 2 more
- romo1: (Pharyngula:Prim-25, RNA in situ); (Pharyngula:Prim-15, RNA in situ); 2 more
- roraa: (Larval:Day 5, RNA in situ); (Pharyngula:High-pec, RNA in situ); 3 more
- rorab (RAR-related orphan receptor A, paralog b): (Larval:Protruding-mouth, RNA in situ); (Larval:Protruding-mouth, RNA in situ) PMID:17374568; 8 more
- rorb: (Pharyngula:High-pec, RNA in situ); (Hatching:Pec-fin, RNA in situ); 7 more
- rorca: (Hatching:Pec-fin, RNA in situ) PMID:17374568; (Larval:Day 5, RNA in situ); 7 more
- rorcb: (Larval:Day 5, RNA in situ); (Pharyngula:Prim-15, RNA in situ); 5 more
- rpa3 (replication protein A3): (Pharyngula:High-pec, RNA in situ); (Pharyngula:Prim-25, RNA in situ); 2 more
- rpe65a: (Larval:Day 5, RNA in situ); (Hatching:Long-pec, RNA in situ); 2 more
- rpe65b: (Adult, RT-PCR) PMID:21676174
- rpe65c: (Adult, RT-PCR) PMID:21676174
- rpia: (Pharyngula:Prim-25, RNA in situ); (Pharyngula:High-pec, RNA in situ); 2 more
- rpl7l1 (ribosomal protein L7-like 1): (Pharyngula:High-pec, RNA in situ); (Hatching:Long-pec, RNA in situ)
- rps17: (Hatching:Long-pec, RNA in situ); (Pharyngula:High-pec, RNA in situ)
- rps6kc1: (Pharyngula:High-pec, RNA in situ); (Hatching:Long-pec, RNA in situ)
- rrad: (Larval:Day 5, RNA in situ)
- rrm1: (Pharyngula:Prim-25, RNA in situ); (Pharyngula:High-pec, RNA in situ); 2 more
- rrm2: (Hatching:Long-pec, RNA in situ); (Pharyngula:High-pec, RNA in situ)
- rrm2b: (Larval:Protruding-mouth, RNA in situ) PMID:21194559; (Larval:Day 5, RNA in situ) PMID:21194559
- rrp1: (Pharyngula:Prim-15, RNA in situ); (Pharyngula:Prim-25, RNA in situ); 2 more
- rrp12: (Pharyngula:Prim-15, RNA in situ); (Pharyngula:Prim-25, RNA in situ); 2 more
- rrp36: (Pharyngula:Prim-25, RNA in situ); (Hatching:Long-pec, RNA in situ); 2 more
- rrs1: (Hatching:Long-pec, RNA in situ); (Pharyngula:High-pec, RNA in situ)
- rs1a (retinoschisin 1a): (Larval:Day 5, RNA in situ); (Hatching:Long-pec, RNA in situ) PMID:19210963; 2 more
- rspo1: (Hatching:Long-pec, RNA-seq) PMID:41650465; (Hatching:Long-pec, RT-PCR) PMID:22981606
- rtbdn: (Pharyngula:Prim-15, RNA in situ); (Pharyngula:Prim-25, RNA in situ); 2 more
- rtca: (Hatching:Long-pec, RNA in situ); (Pharyngula:High-pec, RNA in situ); 2 more
- rtn1a: (Hatching:Long-pec, RNA in situ); (Larval:Protruding-mouth, RNA in situ); 4 more
- rtn1b: (Hatching:Long-pec, RNA in situ); (Pharyngula:High-pec, RNA in situ)
- rtn3: (Pharyngula:High-pec, RNA in situ); (Hatching:Long-pec, RNA in situ); 1 more
- rtn4b: (Adult, immunohistochemistry) PMID:25888884
- rtn4r: (Pharyngula:Prim-25, RNA in situ) PMID:19041397; (Larval:Day 4, RNA in situ) PMID:19041397
- rundc3ab: (Pharyngula:High-pec, RNA in situ); (Hatching:Long-pec, RNA in situ)
- rwdd3: (Larval:Day 5, RNA in situ); (Hatching:Long-pec, RNA in situ); 1 more
- rx1: (Hatching:Long-pec, RNA in situ) PMID:23737474; (Hatching:Long-pec, RNA in situ) PMID:15944187; 3 more
- rx2: (Hatching:Long-pec, RNA in situ) PMID:11753388; (Pharyngula:Prim-15, RNA in situ) PMID:19210961; 2 more
- rxfp3.2b (relaxin family peptide receptor 3.2b): (Hatching:Long-pec, RNA in situ) PMID:24147554
- rxraa: (Larval:Protruding-mouth, RNA in situ); (Pharyngula:High-pec, RNA in situ); 1 more
- rxrab: (Larval:Protruding-mouth, RNA in situ)
- rxrga (retinoid x receptor, gamma a): (Adult, RNA in situ) PMID:29422031; (Pharyngula:Prim-25, RNA in situ); 8 more
- rxrgb: (Pharyngula:High-pec, RNA in situ); (Hatching:Long-pec, RNA in situ); 4 more
- rybpa: (Pharyngula:High-pec, RNA in situ); (Hatching:Long-pec, RNA in situ)
- ryk (receptor like tyrosine kinase): (Pharyngula:Prim-15, RNA in situ) PMID:20660632
- sacs: (Larval:Protruding-mouth, RNA in situ) PMID:39778749
- saga: (Larval:Day 5, RNA in situ) PMID:21299656; (Pharyngula:Prim-15, RNA in situ); 6 more
- sagb: (Larval:Protruding-mouth, RNA in situ) PMID:21299656; (Larval:Day 5, RNA in situ) PMID:21299656
- sall1a: (Hatching:Long-pec, RNA in situ); (Hatching:Long-pec, RNA in situ) PMID:12590351; 1 more
- sardh: (Hatching:Long-pec, RNA in situ); (Pharyngula:High-pec, RNA in situ)
- sars1 (seryl-tRNA synthetase 1): (Larval:Protruding-mouth, RNA in situ) PMID:34872004; (Hatching:Long-pec, RNA in situ) PMID:34872004; 1 more
- satb1a: (Pharyngula:High-pec, RNA in situ); (Hatching:Long-pec, RNA in situ)
- satb2: (Hatching:Long-pec, RNA in situ) PMID:20814748
- sb:cb100: (Pharyngula:Prim-15, RNA in situ); (Pharyngula:Prim-25, RNA in situ)
- sb:cb1042: (Hatching:Long-pec, RNA in situ); (Pharyngula:High-pec, RNA in situ)
- sb:cb1050: (Pharyngula:High-pec, RNA in situ); (Hatching:Long-pec, RNA in situ)
- sb:cb1078: (Pharyngula:High-pec, RNA in situ); (Hatching:Long-pec, RNA in situ)
- sb:cb11 (sb:cb11): (Pharyngula:Prim-15, RNA in situ); (Pharyngula:High-pec, RNA in situ); 2 more
- sb:cb172 (sb:cb172): (Pharyngula:High-pec, RNA in situ); (Hatching:Long-pec, RNA in situ)
- sb:cb226: (Pharyngula:Prim-15, RNA in situ); (Pharyngula:Prim-25, RNA in situ); 2 more
- sb:cb322: (Pharyngula:High-pec, RNA in situ); (Hatching:Long-pec, RNA in situ)
- sb:cb592: (Hatching:Long-pec, RNA in situ); (Pharyngula:High-pec, RNA in situ)
- sb:cb597: (Pharyngula:Prim-15, RNA in situ); (Pharyngula:Prim-25, RNA in situ); 2 more
- sb:cb653: (Hatching:Long-pec, RNA in situ); (Pharyngula:High-pec, RNA in situ)
- sb:cb677: (Pharyngula:High-pec, RNA in situ); (Hatching:Long-pec, RNA in situ)
- sb:cb68: (Pharyngula:Prim-15, RNA in situ); (Pharyngula:Prim-25, RNA in situ)
- sb:cb774 (sb:cb774): (Hatching:Long-pec, RNA in situ); (Pharyngula:High-pec, RNA in situ)
- sb:cb784: (Pharyngula:Prim-25, RNA in situ); (Pharyngula:Prim-15, RNA in situ); 2 more
- sb:cb793: (Hatching:Long-pec, RNA in situ); (Pharyngula:Prim-25, RNA in situ); 2 more
- sb:cb846: (Hatching:Long-pec, RNA in situ); (Pharyngula:High-pec, RNA in situ); 2 more
- sb:eu285 (sb:eu285): (Pharyngula:Prim-15, RNA in situ); (Hatching:Long-pec, RNA in situ); 2 more
- sb:eu538: (Hatching:Long-pec, RNA in situ); (Pharyngula:Prim-15, RNA in situ); 2 more
- sb:eu638: (Hatching:Long-pec, RNA in situ); (Pharyngula:High-pec, RNA in situ); 1 more
- sb:eu956: (Hatching:Long-pec, RNA in situ); (Pharyngula:High-pec, RNA in situ)
- scamp5a: (Pharyngula:High-pec, RNA in situ); (Hatching:Long-pec, RNA in situ)
- scarb2a: (Hatching:Long-pec, RNA in situ); (Pharyngula:High-pec, RNA in situ); 2 more
- scg3: (Larval:Day 5, RNA in situ)
- scg5: (Hatching:Long-pec, RNA in situ); (Pharyngula:High-pec, RNA in situ)
- scml4: (Larval:Protruding-mouth, RNA in situ) PMID:25059688
- scn1ba (sodium channel, voltage-gated, type I, beta a): (Larval:Protruding-mouth, RNA in situ) PMID:17623064
- scn8aa: (Hatching:Pec-fin, RNA in situ) PMID:16615064; (Larval:Protruding-mouth, RNA in situ) PMID:18729213
- scrt1a: (Hatching:Long-pec, RNA in situ); (Pharyngula:High-pec, RNA in situ)
- scrt2: (Larval:Protruding-mouth, RNA in situ) PMID:21448584
- sdha: (Hatching:Long-pec, RNA in situ); (Pharyngula:High-pec, RNA in situ)
- sdhb: (Adult, western) PMID:32994451
- sec13: (Larval:Protruding-mouth, immunohistochemistry) PMID:24627485; (Pharyngula:Prim-25, RNA in situ); 3 more
- sel1l: (Larval:Protruding-mouth, RNA in situ) PMID:29215726
- selenoh: (Pharyngula:High-pec, RNA in situ); (Hatching:Long-pec, RNA in situ); 2 more
- selenon: (Pharyngula:High-pec, RNA in situ); (Hatching:Long-pec, RNA in situ)
- selenot1a: (Hatching:Long-pec, RNA in situ); (Pharyngula:High-pec, RNA in situ)
- sema3fa: (Pharyngula:Prim-15, RNA in situ) PMID:17879313; (Hatching:Long-pec, RNA in situ) PMID:17879313
- sema3gb: (Pharyngula:Prim-25, RNA in situ) PMID:17879313
- sema6ca (sema domain, transmembrane domain (TM), and cytoplasmic domain, (semaphorin) 6Ca): (Hatching:Long-pec, RNA in situ); (Pharyngula:High-pec, RNA in situ)
- sephs3: (Pharyngula:Prim-15, RNA in situ); (Pharyngula:Prim-25, RNA in situ)
- septin3: (Hatching:Long-pec, RNA in situ) PMID:28261064; (Larval:Day 4, RNA in situ) PMID:28261064; 1 more
- septin5a (septin 5a): (Hatching:Long-pec, RNA in situ) PMID:28261064
- septin5b: (Larval:Protruding-mouth, RNA in situ) PMID:28261064; (Hatching:Long-pec, RNA in situ) PMID:28261064; 1 more
- serinc1: (Adult, cDNA clone) PMID:16379021
- serpine3: (Adult, RT-PCR) PMID:35727138
- setx: (Hatching:Long-pec, RNA in situ) PMID:30165106
- sfrp1a (secreted frizzled-related protein 1a): (Hatching:Long-pec, RNA in situ) PMID:24457098; (Pharyngula:Prim-15, RNA in situ) PMID:16545988; 1 more
- sfrp5: (Pharyngula:Prim-25, RNA in situ) PMID:24457098; (Pharyngula:Prim-25, RNA in situ); 1 more
- sgcd: (Larval:Protruding-mouth, RNA in situ) PMID:16650823; (Larval:Day 5, RNA in situ) PMID:16650823
- sgce: (Hatching:Long-pec, RNA in situ); (Pharyngula:High-pec, RNA in situ); 2 more
- sgsm3: (Pharyngula:High-pec, RNA in situ); (Hatching:Long-pec, RNA in situ)
- sh3bgrl2: (Pharyngula:High-pec, RNA in situ); (Hatching:Long-pec, RNA in situ); 1 more
